Organism: Homo sapiens
Source: Gene Ontology annotations
Aspect: biological process
Evidence codes: IDA direct assay; IEA electronic annotation; IMP mutant phenotype; ISS sequence or structural similarity

Genes annotated directly (8):
- CD14 (CD14 molecule): acts upstream of or within, IDA PMID:12594207
- DEFB131A (defensin beta 131A): involved in, IMP (happens during toll-like receptor 2 signaling pathway; happens during canonical NF-kappaB signal transduction; happens during p38MAPK cascade) PMID:26649771
- LBP (lipopolysaccharide binding protein): acts upstream of or within, IDA PMID:12594207
- MAPK14 (mitogen-activated protein kinase 14): involved in, IMP PMID:26649771
- RELA (RELA proto-oncogene, NF-kB subunit): involved in, IMP PMID:26649771
- TIRAP (TIR domain containing adaptor protein): involved in, ISS
- TLR2 (toll like receptor 2): acts upstream of or within, IDA PMID:12594207 | involved in, IMP PMID:26649771
- TREM2 (triggering receptor expressed on myeloid cells 2): involved in, IEA

GO term: cellular response to lipoteichoic acid
Any process that results in a change in state or activity of a cell (in terms of movement, secretion, enzyme production, gene expression, etc.) as a result of a lipoteichoic acid stimulus; lipoteichoic acid is a major component of the cell wall of gram-positive bacteria and typically consists of a chain of glycerol-phosphate repeating units linked to a glycolipid anchor.
Identifier: GO:0071223
Synonyms: cellular response to LTA
Parent terms: is a response to lipoteichoic acid; is a cellular response to molecule of bacterial origin; is a cellular response to oxygen-containing compound
